Relations of Homo sapiens IQSEC1 in curated interaction databases, through Pathway Commons

IQSEC1 interacts with A2M (IntAct) [PMID 32814053]; ACTL6B (BioGRID) [PMID 33961781]; AGO2 (BioGRID) [PMID 24778252]; ALS2 (IntAct) [PMID 32814053]; ANKRD28 (BioGRID) [PMID 35271311]; APBA2 (IntAct/BioGRID) [PMID 28514442, 33961781]; APBB2 (IntAct) [PMID 32814053]; APOE (BioGRID) [PMID 21163940]; APP (IntAct) [PMID 32814053]; ARF6 (IntAct/BioGRID) [PMID 11226253, 27265506, 34079125]; ARHGAP18 (BioGRID) [PMID 35271311]; ASB4 (BioGRID) [PMID 33961781]; ATXN1 (IntAct) [PMID 32814053]; B2M (IntAct) [PMID 28169297]; B4GALT2 (BioGRID) [PMID 33961781]; BCL2L12 (BioGRID) [PMID 33961781]; BRINP1 (BioGRID) [PMID 33961781]; BSND (BioGRID) [PMID 33961781]; C6orf141 (BioGRID) [PMID 33961781]; CACNG7 (BioGRID) [PMID 33961781]; CCNF (BioGRID) [PMID 36114006]; CENPJ (BioGRID) [PMID 24613305]; CFAP184 (BioGRID) [PMID 33961781]; CFTR (IntAct) [PMID 36012204]; CLEC16A (BioGRID) [PMID 36538041].
IQSEC1 interacts with CRYBB3 (BioGRID) [PMID 33961781]; CTNNA1 (BioGRID) [PMID 16807291]; D2HGDH (BioGRID) [PMID 33961781]; DACT2 (BioGRID) [PMID 33961781]; DCTN1 (IntAct) [PMID 32814053]; DDX39B (BioGRID) [PMID 32989256]; DLG1 (IntAct) [PMID 24550280]; DNAJB6 (BioGRID) [PMID 35271311]; DNAJC7 (BioGRID) [PMID 35271311]; DNM2 (IntAct) [PMID 32814053]; DYNLT1 (BioGRID) [PMID 26638075]; EEF1AKMT3 (BioGRID) [PMID 33961781]; EGLN3 (BioGRID) [PMID 26972000]; FAM167A (BioGRID) [PMID 33961781]; FAM83A (BioGRID) [PMID 33961781]; FBLN5 (BioGRID) [PMID 33961781]; FYCO1 (BioGRID) [PMID 33961781]; GALNT9 (BioGRID) [PMID 33961781]; GDAP1 (IntAct) [PMID 32814053]; GNAQ (IntAct/BioGRID) [PMID 17846866, 27265506]; HAVCR2 (BioGRID) [PMID 33961781]; HERC2P9 (BioGRID) [PMID 33961781]; HEY1 (BioGRID) [PMID 27129302]; HSPB8 (BioGRID) [PMID 33961781]; HTT (IntAct) [PMID 32814053].
IQSEC1 interacts with INSYN2A (IntAct/BioGRID) [PMID 28514442, 33961781]; IQSEC2 (BioGRID) [PMID 33961781]; IRAK1 (BioGRID) [PMID 21903422]; IRAK2 (IntAct/BioGRID) [PMID 21903422]; IRF7 (IntAct/BioGRID) [PMID 21903422]; KDF1 (BioGRID) [PMID 32239614]; LATS2 (IntAct/BioGRID) [PMID 32707033]; LIMK2 (IntAct/BioGRID) [PMID 32707033]; LRRC25 (BioGRID) [PMID 33961781]; LURAP1 (BioGRID) [PMID 33961781]; MAGEA3 (IntAct/BioGRID) [PMID 32296183]; MAGEA9 (BioGRID) [PMID 33961781]; MAGEA9B (BioGRID) [PMID 33961781]; MAGI1 (IntAct) [PMID 28514442]; MAP1LC3A (IntAct) [PMID 20562859]; MAP1LC3B (IntAct) [PMID 20562859]; MCM7 (IntAct) [PMID 23764002]; MECP2 (IntAct) [PMID 32814053]; MELTF (BioGRID) [PMID 33961781]; MLLT6 (IntAct/BioGRID) [PMID 28514442, 33961781]; MYC (BioGRID) [PMID 29467282]; NAAA (BioGRID) [PMID 33961781]; NPAS1 (BioGRID) [PMID 33961781]; NR2C2 (BioGRID) [PMID 30463901]; P4HA2 (IntAct/BioGRID) [PMID 28514442].
IQSEC1 interacts with PARK7 (IntAct) [PMID 32814053]; PELI3 (BioGRID) [PMID 33961781]; PEX26 (IntAct) [PMID 32814053]; PINK1 (IntAct) [PMID 32814053]; PLEKHA4 (BioGRID) [PMID 31091453]; PRKN (IntAct) [PMID 32814053]; PRMT6 (BioGRID) [PMID 33961781]; PROZ (BioGRID) [PMID 33961781]; PSEN1 (IntAct) [PMID 32814053]; RAF1 (BioGRID) [PMID 36244648]; RC3H2 (BioGRID) [PMID 30209976]; RHOB (BioGRID) [PMID 34079125]; RIPK4 (IntAct/BioGRID) [PMID 26972000]; RNF2 (BioGRID) [PMID 24457600]; RNF31 (BioGRID) [PMID 27545878]; RNF4 (BioGRID) [PMID 29180619]; SKP2 (IntAct/BioGRID) [PMID 28514442, 33961781]; SLC16A11 (IntAct) [PMID 28666119]; SLX4 (BioGRID) [PMID 37071664]; SMN1 (IntAct) [PMID 32814053]; SMN2 (IntAct) [PMID 32814053]; SNCA (IntAct) [PMID 32814053]; SOD1 (IntAct) [PMID 32814053]; SQSTM1 (BioGRID) [PMID 30581152]; SRPRA (IntAct/BioGRID) [PMID 26496610].
IQSEC1 interacts with STK32C (BioGRID) [PMID 33961781]; SULT1C4 (BioGRID) [PMID 33961781]; TARDBP (IntAct) [PMID 32814053]; TCTE1 (IntAct) [PMID 26638075]; TFDP3 (BioGRID) [PMID 26186194, 33961781]; TOR1A (IntAct) [PMID 32814053]; TRIM25 (BioGRID) [PMID 29117863]; TRIM66 (BioGRID) [PMID 31753913]; TRIM67 (BioGRID) [PMID 36215168]; UCHL1 (IntAct) [PMID 32814053]; VIRMA (BioGRID) [PMID 29507755]; WDR5 (BioGRID) [PMID 33472061]; WWOX (BioGRID) [PMID 24550385]; XPO1 (BioGRID) [PMID 26673895]; YWHAG (IntAct/BioGRID) [PMID 36931259]; ZRANB1 (BioGRID) [PMID 35944360].